# SCCOHT1

Organism: Homo sapiens
Source: Harmonizome dataset DepMap CRISPR Gene Dependency
Set type: cell line
Association: gene-cell line associations by sensitivity of cell line to gene knockdown
Measurement: relative cell proliferation

Small Cell Carcinoma of the Ovary cell line (Cancer Dependency Map)

Genes (1214):
EOMES, EMP1, ZNF836, CYB5R5, DGAT1, PHC3, ENO3, NUDT6, ZNF138, SERTAD1, SPTY2D1, SAAL1, PCGF3, STAP1, CBX8, HELLS, ZFP3, FBXO30, CDPF1, XKRX, TMEM144, PHF6, HACL2, PYGO2, FAM53B,
UBOX5, NFIB, DRD4, COMMD10, RUFY2, ATP10B, GPR137B, ZNF121, PRELP, PHLDA1, MYL12B, PKNOX1, PRSS33, FNIP2, GLCE, GAN, SGPL1, MAP4, TEAD2, NAB1, UNK, OGFOD3, TSN, ZNF132, CARF,
NR2F1, GPC6, ZNF470, COL17A1, MIEF2, PLAUR, SAPCD1, SLC35F1, TMEM86B, ZNF227, IFITM10, ZNF596, FHDC1, WDR13, TPM3, CCNJ, TRHR, FIBIN, RPS6KL1, MEOX2, SIRT5, CNBD2, ALCAM, MGRN1, PRRC2B,
MET, LRRC24, MIF, TSSC4, ACP5, FGFR2, DUSP28, PACS2, SIRT1, PGLYRP4, TRIM33, HS2ST1, CEP57, MEAK7, ACRBP, FRY, NIF3L1, RGS9, CCNI, ZMYM3, CHD9, G3BP2, IRF9, CHD7, ATP6V0E2,
NANOS1, PRKAB1, TM4SF20, ATF6B, SPIN4, FRG1, LRSAM1, UIMC1, ZNF765, ADAMTSL2, CHST11, HES6, ADM5, SRSF5, ACTL8, LHFPL1, FOXG1, MSH5, MTMR9, ZNF33B, UBE2E3, SPATA31E1, TARBP2, XRRA1, TTC7B,
DRC10, BBS7, TLE6, ADAMTSL1, ST6GALNAC6, CABP7, JSRP1, EHMT1, NFE2, BORCS6, FAM117B, RSBN1, PSAP, FYRD1, TOR3A, VSX2, PATL1, CCDC159, OXER1, AKT1S1, ZNF644, PIGX, HS1BP3, STRADB, SELENOI,
SP3, KLF10, ZNF311, PASK, TRERF1, CFAP90, CDH18, PRR12, THAP10, HYLS1, FOXP3, FNDC9, TSPYL2, DGAT2L6, ECRG4, GNB3, UBXN1, CIMIP5, SHPRH, KDM5A, MEGF9, MYL5, SH2D3C, RFPL3, MTMR6,
ZNF324B, CHD1L, WASHC4, MAML2, CLN6, MAP3K4, CSF3R, MTIF3, UBL7, ZNF736, JAM3, MORF4L2, TGM4, REXO5, ALMS1, DCUN1D2, CLCNKB, FUT5, DDX31, TMEM74B, TENT2, ZNF354B, EOLA2, CAND2, SSBP4,
ZNF224, HDAC4, TMEM175, ZBTB24, RSPH4A, CCDC34, VENTX, SLC27A5, SUGCT, P4HTM, TMF1, CEP68, B3GALT6, AUNIP, ENTPD8, HDAC6, FOSB, ZNF839, MGST1, HOMER3, SCML1, TMOD3, PHIP, WIZ, SLC51A,
ERLEC1, H2BC10, CUBN, ZMIZ2, USP42, SPIRE2, PLS1, CMTM2, OR7G1, GARIN6, SLC39A9, NDRG4, LRIT3, PIP5KL1, C11orf16, MPV17, CCNT2, ADCY3, TMEM151A, HAS1, PHYHD1, GDPD2, ZNF420, PLD5, VIT,
KCNIP3, CKM, ZC3H7A, ATP1B1, SMPD2, PNMA1, XXYLT1, TEX22, BLOC1S4, SYCE1, EGR1, TRAF7, H4C9, PLIN4, DDB2, GOLGA5, B3GNT4, SLC67A1, GNG10, PCYT1B, CCS, PRMT2, BMI1, RNF138, BMP4,
GREM1, KHDRBS1, DNAH12, WWP1, COCH, RHEX, BCL9L, SLC22A23, TNFAIP2, GATA3, ZNF71, HORMAD1, PTN, ZNF837, PPP2R5D, TBL1X, OR13C5, PTCH1, WNT5B, MAP3K2, EZH2, CCND2, NPHS1, FAM53C, RSF1,
TNFSF14, CRYGN, EMSY, FOXH1, LZTS3, PPP6R2, SLC2A3, KDF1, SCMH1, SSX1, SCAMP3, POU5F2, CLCN2, RASGEF1A, GCC1, CDC42EP5, KLHL12, PDE6G, ADCK5, MELTF, WASHC5, HROB, BCKDK, HPN, SNX22,
TEP1, RNASEH2B, GPR3, ATRX, EXO1, SLC6A12, COMTD1, ZNF550, THUMPD1, KDM5B, CHD2, ASPSCR1, MMP15, ZNF281, PRSS1, ANGPTL3, THPO, EPHA7, NKAPL, ZNF674, UBR7, PIGL, CHAMP1, CHD1, PAIP1,
CAMP, TGIF1, GPR75, OTUB1, BLZF1, LIMK2, VEGFB, FANCG, PRDX1, GJD4, FANCA, RAPH1, SPIN1, CD37, ERP44, OAZ2, MTA1, CUL7, YTHDC2, NME4, SELL, MEI4, TASP1, CCDC22, SELENOS,
COMMD8, DIPK2A, ARID5A, CYSRT1, SOX18, ZNF169, IQCF5, FAM171B, PRR7, PFN4, C9orf50, ADAMTSL5, H3C1, HPCAL1, PAPOLA, PRR22, PRG3, RING1, SEMA3G, GPR6, SIRT4, IWS1, PPP1R13L, CDC42BPG, B4GALNT2,
ASGR2, SLC35C1, FANCE, SPSB3, ZFAT, COMMD3, RBBP9, KLC4, TMCO6, FAT2, SELENOM, AARSD1, RAD23A, SLC26A5, SLIT3, ZC3H7B, H2BC14, STRN4, HMGXB4, BORCS5, PSME1, BRI3BP, DAZAP1, ACKR4, HMBS,
ANAPC7, PTGDS, TEPSIN, BEND3, ZWILCH, DMKN, ADIPOR1, CPD, TMEM165, ARL14EP, ZNF165, PRADC1, SLC35A2, WASHC2C, WDR44, SRD5A3, MZT2B, NR4A1, TPD52L2, OR4N5, GLB1, TMEM89, PCYT2, CYP2A13, ACTRT3,
MON2, SLC2A7, TMEM18, UBE2A, COBL, KNG1, IFNA4, SLC25A37, MSL2, CIDEA, GLG1, C12orf57, PDE6D, FAM174A, SNURF, MAGEB3, RFFL, POFUT1, SLC25A22, OR1A1, SLC1A2, SALL3, CMTM4, PPY, PLPP2,
ARMC6, SIN3B, OR51B6, CACNA1F, DEPDC5, KDM4D, CRACDL, RPS6KB1, NCAM2, SHOC1, RETREG3, TMEM14B, ZSWIM7, TXN2, ZNF551, EPS8L2, CSF2, ARHGAP23, B3GAT3, PHKG1, SIGIRR, MZB1, CLEC16A, ZDHHC8, ENOX2,
CDC42BPA, ZCWPW1, TMEM11, MTCH2, NOS3, LHX4, CREB3, PPM1K, NKX2-4, ZNF285, IQCE, ATP8B3, ZSWIM4, ALOXE3, HELZ2, TOR1B, CPB1, SPATC1, PHF23, ALDH8A1, PPOX, ZNF98, EPHB6, ZNF384, PGAP2,
AGO1, FAM161A, CBX4, WASHC3, FOXO4, NUTM2G, ZBTB22, MARCKSL1, UBE2O, ARHGEF40, GASK1B, TTR, ACCSL, XRCC1, R3HDM1, RBMS1, BRIP1, TPGS2, MAP3K19, ZP2, CNNM4, APOC1, KRT80, FAXDC2, XRCC4,
OGA, WDPCP, KISS1, CLEC18B, HAX1, ANGPTL7, KLHDC8B, MPG, ESPNL, C15orf62, TPCN1, CELF6, POU2F1, TACC1, FANCD2, SHISA7, ZNF333, MEIS3, BTN2A2, FAM168B, ELOA, ACAP3, SLFN5, ARPC5L, EXT2,
IFFO2, MYH11, ZCCHC2, SDC1, PRRT3, SSH3, FAM167A, ARL8B, PIAS1, B4GALT7, PIN4, MICOS13, SUPT3H, ZDHHC19, MREG, KY, MTERF4, WDR89, UBB, NLRP2, BMP15, SLC35E3, CHMP4C, CFAP263, EMC6,
DCAF17, NHEJ1, MPHOSPH6, ANKFN1, CALN1, ADAP2, RNF213, ABCF3, BCAS3, HNRNPR, MTRFR, SOX4, OR1E1, FRS2, CHRND, SLC45A1, LRATD1, RNF26, MZF1, USHBP1, COA4, FREM1, UBA7, SNX4, IL9R,
FZD7, TPPP, CST7, HABP4, IFT22, RDH13, KTN1, OR2C1, TMEM44, FBXO22, TM9SF4, C3orf62, GDF1, LIMD1, NECAP1, TANC2, SORL1, ZBTB9, KRTAP4-6, CCDC90B, NCCRP1, WFDC2, EXT1, SIVA1, SLC25A4,
DIAPH3, OR8B8, KLHDC8A, VCPIP1, MLKL, GNAI3, USB1, TENM4, VPS37C, TMEM131, ZNF253, METTL21A, GRM8, CTSK, MAPK11, SGPP1, NECTIN2, PSORS1C1, YPEL3, MGME1, SCAF1, SLC1A5, PROKR1, PPM1G, ARID4B,
TOMM5, GFM2, TMEM116, PRKCSH, PFKL, RPUSD3, CCDC92, ANKRD52, POGZ, YWHAQ, ELK1, RADIL, PRAF2, PRR30, FANK1, PTGES3, SETX, ATP2B1, ARMC12, NPAS1, LUZP1, SKIL, MTFMT, MCAM, COXFA4L2,
PPM1M, TRAP1, TMEM213, IL17C, KLC3, GOLM1, ARL13B, DTX3, XPO6, ZC3HC1, C8orf82, SLC45A4, TXNDC9, RNF185, PPL, BCL2L2, FUCA2, APEH, FLT3LG, ARID1B, RANBP3, PLEKHO2, ASB16, UBE3A, TYRP1,
CAPZA2, PIGQ, JPT2, OR2G3, TDRD3, SNX17, CTBP2, PIGB, TSTD1, PMS2, MAN1A2, NOXO1, DNAJB14, PMEPA1, ZNF891, LILRB3, CACHD1, NUPR1, ZNF511, CCDC121, RIPOR2, MDM4, HCCS, PAGR1, LRRC14,
CACNG4, RAB14, EID2B, ITGA8, ELF2, COMMD4, RRAS, PARP1, AFF4, C6orf47, ATXN7L3B, JRKL, VN1R4, SCP2, SPATS2L, S100PBP, PRDX2, DNAI1, SPACA4, MIIP, ACOT12, FSIP2, CENPF, ZSCAN9, BECN1,
EXOG, OR2B11, SHISA5, ZNF37A, SOS1, PIN1, CIMIP7, ZNF714, CLHC1, EIF2AK1, SFR1, LTC4S, PODXL2, DLG4, FAM89B, TLCD5, SMIM17, JUN, GNRH2, SPX, KAT2A, IFI35, FANCI, ZW10, FAM222B,
BRAP, PIK3CD, MIB1, LRCH3, DIS3L2, SMC1B, NUDT17, NEK3, KIF20B, ERCC6L, CTDSPL2, NAA40, BFSP1, DCPS, UROS, IPO4, HMX2, TMEM87B, PTPN22, LBHD1, CYB561D2, ADCY6, ITPK1, JMJD8, TRPM5,
HNRNPF, ARL6IP1, STX8, OR2J2, PCNT, RESF1, LMX1A, IL17D, TMEM63A, FIMP1, MCCD1, HMGN1, LANCL3, UBAP2L, ABCC3, AGPAT4, CYP4F11, PPM1D, PLEKHG5, LDB1, BAG2, CENPP, CWF19L1, SEC24C, SNX33,
PIGC, WDR86, H4C1, CKAP4, CEP131, PANX3, FAM219A, REEP5, ALG8, CFAP91, OR52N4, IQSEC2, PKDREJ, XYLT2, PLEKHN1, PSPN, TRDMT1, ATP12A, DSTYK, ARB2A, DFFB, PXDC1, MOB3A, CLCN6, RNASEH2C,
PSMF1, EED, DUSP22, ZBED8L, ACRV1, FMNL2, CD5, CLSTN1, WNT3A, TRIM28, SAFB2, GEM, MORC3, TBC1D30, PSME2, FSD2, HNRNPA0, TRIM61, NLRP1, HRH3, SETD1B, NR1I2, SSC5D, SAMD15, SPNS1,
SLC35B2, GSPT2, RRP1B, SEL1L3, BRPF1, STRN3, PIGM, OR8S1, RNASEH2A, PLA2G12A, QTRT1, CRAMP1, TENT5C, DNAJC19, ADGRB2, SH2D5, MYL4, CSK, C16orf54, IGFL2, SLX4, KASH5, ALKBH3, A4GALT, MID2,
CDCA3, LRRC17, KRT85, NTRK2, PPP3CC, FAAP24, CCNT1, TOMM70, ANKRD40, SLC31A1, SRPK1, NUDT13, RBIS, BICDL2, HPS4, DAZAP2, FANCF, TDP1, WDR83OS, FANCL, HIP1R, IGFBP7, ATMIN, FAAP100, FLRT2,
DYNLT1, ACADVL, DSCC1, S1PR2, MYMK, ZNF510, TRIM54, BSDC1, ARAF, MED23, POM121L2, LOXL2, SLC29A4, OVCA2, CREBRF, SKAP1, CXCL1, CDCA4, SLC40A1, POLE3, CXXC1, UBE2T, UBE2K, H3C11, KRTAP19-6,
MDC1, NEXN, NUSAP1, TRIM17, CDK20, ERBIN, RNF170, CPNE3, IGFN1, OR2T35, BORCS7, BHLHA15, STPG4, TCTN2, RNF144B, ATAD5, STARD10, H2BC18, PRKCG, PLEKHG2, ZNF566, HIGD2A, COA8, DAXX, OR4F15,
NONO, ADAM11, SYNC, MPLKIP, KRTAP10-1, DPPA5, APOLD1, ATXN2L, SYCE1L, MORN3, LHFPL6, PTGDR, PHF20, LCMT1, DMAC2, TSC1, CCNE1, RND3, TRIM40, TBC1D28, RTP4, RELT, OR5K4, CDKAL1, TMEM129,
ZNRD2, R3HCC1, TMOD2, SYNCRIP, MCCC2, HELQ, POTEH, C2orf78, ZNF841, FRMD5, OSBPL2, LURAP1L, KRTAP12-1, CSGALNACT1, APBB3, COX15, DARS2, CNN2, DUS4L, KHNYN, MAPK7, COMMD2, TMEM233, PNRC2, GOLGA6B,
SLC26A9, CLCA4, LIG1, OPN5, TADA1, RAB40C, ATP5PF, MRM2, CHTF18, MVP, DLX1, RCOR1, OR10G2, PGCKA1, PKP3, MINAR2, MCFD2, GRIPAP1, GLT8D2, MFF, MUS81, BCL2L12, KRTDAP, CD200R1, FLII,
CLPTM1, OR10T2, SDHAF2, GJC3, KRTAP5-1, DDN, PYGL, NSUN5, TMEM59L, IER2, BLCAP, PRSS16, CD2BP2, ZNF559, CACYBP, TFAP4, PTAR1, RIT1, ATRN, SLC2A10, MAGEH1, OR2T29, SREK1, H3C10, CNTN6,
PGBD2, AGTR2, SAP30L, NECTIN4, SRRD, SRXN1, NCK2, FASLG, MMUT, ZBTB1, PLEKHA5, LRRC39, LIME1, USP34, ARMC5, ARHGAP27, SEZ6, H2AC8, ANAPC16, CDNF, GNRHR, RHOXF2B, INTS13, CCDC47, DPP3,
PLPPR2, HADH, TRAPPC6B, NDUFA10, CPNE7, CUEDC1, VCPKMT, NEU2, SULT4A1, GPR108, WRN, FURIN, TMSB10, UGP2, QTGAL, VPS35L, MRPL2, TMEM230, LRRC41, MYO18A, SLC6A6, ZNF672, RNF19A, CEP104, WFDC10A,
BRCC3, NEXMIF, KLHL11, FANCM, SLC25A41, NHSL1, OTUD5, WAPL, VTN, MGAT4B, PKN1, EVA1B, ACSL3, BRWD3, ATP2C1, ZNF594, BRCA1, AOC2, SLC26A8, XPNPEP1, SAFB, GGTLC1, MRGPRE, GATAD2A, UNC45B,
MAP2K3, SMPD1, C1orf159, ITGAM, H2AZ2, LGSN, ORMDL3, CES3, AP1G2, VCF1, RASL12, NXPH4, TNFRSF8, SZRD1, NLRP4, TMEM236, NFYA, TCEANC2, ZNF396, TMEM252, VMA21, THOC6, KDSR, ANKK1, COTL1,
ATAD2B, ITGA2B, AMHR2, DUOX1, STK39, ASPRV1, RMND1, HYKK, VTI1B, AP3M2, SLC25A44, OR2A2, IL10RB, H3-5

Link: https://depmap.org/portal/cell_line/ACH-001279
